# lactate:proton symporter activity

Organism: Mus musculus
Source: Gene Ontology annotations
Aspect: molecular function
Evidence codes: IBA biological aspect of ancestor; IEA electronic annotation; ISO sequence orthology; ISS sequence or structural similarity

Enables the transfer of a solute or solutes from one side of a membrane to the other according to the reaction: lactate (out) + H+ (out) = lactate (in) + H+ (in).

Genes annotated directly (2):
- Slc16a1 (solute carrier family 16 (monocarboxylic acid transporters), member 1): enables, ISS; IBA; ISO; IEA
- Slc16a3 (solute carrier family 16 (monocarboxylic acid transporters), member 3): enables, ISS; IBA; ISO; IEA

Identifier: GO:0015650
Synonyms: lactate:hydrogen porter activity; lactate:hydrogen symporter activity; lactate:proton porter activity
Parent terms: is a lactate transmembrane transporter activity; is a solute:proton symporter activity; is a secondary active monocarboxylate transmembrane transporter activity
